# ribosomal small subunit export from nucleus (GO:0000056)

Organism: Saccharomyces cerevisiae
Source: YeastEnrichr library GO Biological Process 2018
Set type: genes annotated to a Gene Ontology biological process

Genes (14):
- ARB1 (ATP-binding cassette family ATPase ARB1)
- BUD23 (18S rRNA (guanine1575-N7)-methyltransferase)
- CRM1 (exportin CRM1)
- LTV1 (ribosome biogenesis protein LTV1)
- MEX67 (Mex67p)
- MTR2 (Mtr2p)
- NOP9 (RNA-binding RNA processing protein NOP9)
- NSP1 (FG-nucleoporin NSP1)
- NUP159 (FG-nucleoporin NUP159)
- NUP82 (linker nucleoporin NUP82)
- RPS3 (40S ribosomal protein uS3 RPS3)
- SLX9 (Slx9p)
- YAR1 (Yar1p)
- YRB2 (Yrb2p)
